Organism: Homo sapiens
Source: DisGeNET, curated associations
Class: Disease or Syndrome

Associated genes (6):
- ABCD1 (ATP binding cassette subfamily D member 1): score 0.60; CLINGEN, CTD; 8 papers
- HMOX1 (heme oxygenase 1): score 0.30; CTD; 1 papers
- IFNG (interferon gamma): score 0.30; CTD; 1 papers
- PEX13 (peroxisomal biogenesis factor 13): score 0.30; CTD; 1 papers
- SOD2 (superoxide dismutase 2): score 0.30; CTD; 1 papers
- PEX26 (peroxisomal biogenesis factor 26): score 0.30; CTD; 1 papers

Disease: Adrenomyeloneuropathy
UMLS: C1527231
